Organism: Gallus gallus
Source: Gene Ontology annotations
Aspect: biological process
Evidence codes: IBA biological aspect of ancestor; IDA direct assay; IEA electronic annotation; IMP mutant phenotype; ISS sequence or structural similarity

Genes annotated directly (13):
- AvBD10 (avian beta-defensin 10): involved in, IDA PMID:25941665; IBA
- AvBD13 (avian beta-defensin 13): involved in, IDA PMID:15744537; IBA
- AvBD4 (avian beta-defensin 4): involved in, IDA PMID:25941665
- CATH1 (cathelicidin 1): involved in, IMP PMID:24491488; IBA
- CATH2 (cathelicidin 2): involved in, IDA PMID:25641948; IBA
- CATHB1 (cathelicidin B1): involved in, IMP PMID:17827276; IBA
- HMGB2 (high mobility group box 2): involved in, ISS; IEA
- IL18 (interleukin 18): involved in, ISS
- LYZ (lysozyme): involved in, IBA; IEA
- OVALX (ovalbumin-related protein X (SERPINB14C)): involved in, IDA PMID:23615912
- PGLYRP2 (peptidoglycan recognition protein 2): involved in, IBA; IEA
- RSFR (leukocyte ribonuclease A-2): involved in, IDA PMID:16803891; IBA
- TBK1 (TANK binding kinase 1): involved in, ISS

Genes annotated directly: involved in, IBA (10):
A0A8V0X6Y3, AvBD11, AvBD14, CATH3, LOC418701, LYG3, LYG4, MYD88, P81476, RNASE6

Genes annotated directly: involved in, IEA (9):
PLA2G5, DROSHA, ADAM17, CHGA, MPEG1, FGR, IL12A, STAB2, A0A8V1A6N8

GO term: defense response to Gram-positive bacterium
Reactions triggered in response to the presence of a Gram-positive bacterium that act to protect the cell or organism.
Identifier: GO:0050830
Synonyms: defence response to Gram-positive bacteria; defence response to Gram-positive bacterium; defense response to Gram-positive bacteria
Parent terms: is a defense response to bacterium
